urinary tract obstruction
Homo sapiens, Alliance of Genome Resources disease annotations

Identifier: DOID:5200
Synonyms: obstructive uropathy; urinary obstruction
Parent terms: is a urinary system disease
Child terms with annotated genes: ureteropelvic junction obstruction (4); hydronephrosis (9); urethral obstruction (19); bladder neck obstruction (12); ureteral obstruction (63)
Evidence codes: IEA electronic annotation

Associated genes (2):
- BNC2 (basonuclin zinc finger protein 2): implicated via orthology, IEA based on bnc2 (Dre)
- ADAMTS1 (ADAM metallopeptidase with thrombospondin type 1 motif 1): implicated via orthology, IEA based on Adamts1 (Mmu)

Further genes annotated to more specific terms (82):
TBXAS1, NOS1, FN1, CYP19A1, HTR2A, PDGFB, IRF1, NOS3, IRF5, AVPR2, DDIT3, SCNN1A, GJA5, SELL, ARG2, CASP12, TBX18, HAVCR1, RELB, CYP2J2, ICAM1, NPPA, SCNN1B, NGF, ADM,
B2M, MMP7, LCN2, MMP9, ARG1, GJB6, IL1B, ROMO1, DRD1, CASP7, ABL1, OPTN, SERPINE1, TGFB1, CASP9, GFER, SKIL, MAPK3, IFNG, TNFRSF1B, BMP4, LUM, CAT, TIMP1, GJA4,
NQO1, CFL1, ACE, GJA1, MAPK1, HSPA5, CCN2, ADRA1A, PARP1, TNF, HSD11B2, HIF1A, ELN, CASP3, TNFRSF1A, SOD2, IL1RN, PAK2, COL1A1, PTGER2, AKT1, KEAP1, BECN1, SCNN1G, CCL11,
COL1A2, AGT, COL3A1, ADCY6, MTOR, EDN1, GJB2
